Organism: Homo sapiens
Source: DrugCentral

Targets (5):
- HRH1 (histamine receptor H1): antagonist; mechanism of action; pKi 7.699; gpcr
- DRD3 (dopamine receptor D3): pKi 7.203; gpcr
- HTR2B (5-hydroxytryptamine receptor 2B): pKi 8.148; gpcr
- CHRM1 (cholinergic receptor muscarinic 1): pKi 6.13; gpcr
- HTR2A (5-hydroxytryptamine receptor 2A): pKi 8.056; gpcr

Compound: oxatomide
